Abnormal Vasculogenesis MP:0001622
Mus musculus, Enrichr library MGI Mammalian Phenotype Level 4 2024

Set type: genes associated with a phenotype
Resource: http://www.informatics.jax.org/

Genes (46):
- Abi1 (abl interactor 1)
- Agtr2 (angiotensin II receptor, type 2)
- Capns1 (calpain, small subunit 1)
- Ccm2 (cerebral cavernous malformation 2)
- Cd44 (CD44 antigen)
- Cdh5 (cadherin 5)
- Crebbp (CREB binding protein)
- Cxcr4 (C-X-C motif chemokine receptor 4)
- Dock1 (dedicator of cytokinesis 1)
- Enpp2 (ectonucleotide pyrophosphatase/phosphodiesterase 2)
- Ep300 (E1A binding protein p300)
- Fbxw7 (F-box and WD-40 domain protein 7)
- Fes (Fes proto-oncogene, tyrosine kinase)
- Fn1 (fibronectin 1)
- Hdac7 (histone deacetylase 7)
- Hhex (hematopoietically expressed homeobox)
- Hsd17b7 (hydroxysteroid (17-beta) dehydrogenase 7)
- Kdr (kinase insert domain protein receptor)
- Krt1 (keratin 1)
- Mb (myoglobin)
- Memo1 (mediator of cell motility 1)
- Myl7 (myosin, light polypeptide 7, regulatory)
- Myc (Myc proto-oncogene, bHLH transcription factor)
- Notch1 (notch 1)
- Ovol2 (ovo like zinc finger 2)
- Paxip1 (PAX interacting (with transcription-activation domain) protein 1)
- Pbx1 (pre B cell leukemia homeobox 1)
- Pdcd10 (programmed cell death 10)
- Pdpk1 (3-phosphoinositide dependent protein kinase 1)
- Plcg1 (phospholipase C, gamma 1)
- Plpp3 (phospholipid phosphatase 3)
- Pnpla6 (patatin-like phospholipase domain containing 6)
- Pofut1 (protein O-fucosyltransferase 1)
- Qki (quaking, KH domain containing RNA binding)
- Rad23b (RAD23 homolog B, nucleotide excision repair protein)
- Raf1 (Raf1 proto-oncogene, serine/threonine kinase)
- Ramp2 (receptor (calcitonin) activity modifying protein 2)
- Rapgef2 (Rap guanine nucleotide exchange factor (GEF) 2)
- Rxra (retinoid X receptor alpha)
- Shh (sonic hedgehog signaling molecule)
- Smad5 (SMAD family member 5)
- Stk11 (serine/threonine kinase 11)
- Tdg (thymine DNA glycosylase)
- Tgfbr3 (transforming growth factor, beta receptor III)
- Tra2b (transformer 2 beta)
- Unc5b (unc-5 netrin receptor B)
